POMT2 (Homo sapiens): relations recorded in curated interaction databases

POMT2 interacts with APEX1 (BioGRID) [PMID 28986522]; APOC3 (BioGRID) [PMID 33961781]; ASIC4 (IntAct/BioGRID) [PMID 28514442, 33961781]; ATP1B4 (BioGRID) [PMID 26186194]; C1QTNF7 (BioGRID) [PMID 33961781]; CANX (BioGRID) [PMID 35271311]; CCDC106 (BioGRID) [PMID 33961781]; CCR6 (BioGRID) [PMID 33961781]; CD1B (BioGRID) [PMID 26186194]; CD200R1 (BioGRID) [PMID 26186194]; CD244 (IntAct/BioGRID) [PMID 26186194, 28514442, 33961781]; CD300E (BioGRID) [PMID 33961781]; CHRNA4 (BioGRID) [PMID 33961781]; CHRNB2 (BioGRID) [PMID 33961781]; CHRND (IntAct/BioGRID) [PMID 28514442, 33961781]; CHRNE (BioGRID) [PMID 33961781]; CLEC12B (BioGRID) [PMID 33961781]; CLGN (BioGRID) [PMID 33961781]; CLRN2 (BioGRID) [PMID 33961781]; CNGA4 (BioGRID) [PMID 33961781]; CRELD1 (BioGRID) [PMID 33961781]; DIPK1A (BioGRID) [PMID 33961781]; DPM2 (BioGRID) [PMID 33961781]; FBXO2 (BioGRID) [PMID 33961781]; FBXO6 (BioGRID) [PMID 32409323].
POMT2 interacts with FDFT1 (IntAct/BioGRID) [PMID 28514442, 33961781]; GABRA3 (BioGRID) [PMID 33961781]; GLP1R (BioGRID) [PMID 28597972]; HEXIM1 (BioGRID) [PMID 29845934]; HLA-DRA (IntAct/BioGRID) [PMID 26186194, 28514442]; HTR3A (IntAct/BioGRID) [PMID 28514442, 33961781]; HTR3B (BioGRID) [PMID 33961781]; HTR3C (BioGRID) [PMID 26186194, 33961781]; KIR2DS3 (BioGRID) [PMID 33961781]; LINC00839 (BioGRID) [PMID 30631154]; LRRC4 (IntAct/BioGRID) [PMID 28514442, 33961781]; MAMDC4 (BioGRID) [PMID 33961781]; MAX (BIND) [PMID 12808131]; MPPE1 (IntAct/BioGRID) [PMID 28514442, 33961781]; MS4A15 (BioGRID) [PMID 33961781]; MYC (BIND) [PMID 12808131]; PCDHB16 (IntAct/BioGRID) [PMID 28514442, 33961781]; PCDHB6 (BioGRID) [PMID 33961781]; PLEKHA4 (BioGRID) [PMID 31091453]; POMT1 (IntAct/HPRD) [PMID 14699049, 16698797]; PON2 (IntAct/BioGRID) [PMID 26186194, 28514442, 33961781]; PTCH1 (BioGRID) [PMID 26186194]; RFTN2 (IntAct/BioGRID) [PMID 28514442, 33961781]; RIGI (BioGRID) [PMID 32513696]; SIDT2 (BioGRID) [PMID 33961781].
POMT2 interacts with TCTN2 (IntAct/BioGRID) [PMID 28514442, 33961781]; TGOLN2 (BioGRID) [PMID 35696571]; TMED6 (IntAct/BioGRID) [PMID 28514442, 33961781]; TMEM59 (BioGRID) [PMID 33961781]; TMEM92 (IntAct/BioGRID) [PMID 26186194, 28514442, 33961781]; TTYH1 (BioGRID) [PMID 33961781]; UPK1A (IntAct/BioGRID) [PMID 28514442]; VWCE (IntAct/BioGRID) [PMID 28514442, 33961781].
POMT2 is in a complex with POMT1 (IntAct) [PMID 14681455, 16698797].